Organism: Mus musculus
Source: miEAA, miRTarBase mature

microRNAs (1):
- mmu-miR-17-5p

microRNA set: Zdhhc16
